Organism: Macaca mulatta
Source: Gene Ontology annotations
Aspect: molecular function
Further genes annotated only to more specific terms: 509
Evidence codes: IBA biological aspect of ancestor; IEA electronic annotation

Genes annotated directly (3):
- BCAS3 (BCAS3 microtubule associated cell migration factor): enables, IEA; IBA
- EED (embryonic ectoderm development): enables, IEA; IBA
- POLD2 (DNA polymerase delta 2, accessory subunit): enables, IEA; IBA

Genes annotated directly: enables, IEA (45):
ABL1, ABL2, ALOX5AP, APOC2, ARL1, CFLAR, COQ8A, COX17, CTSA, DAD1, DCP1A, DCP1B, FAM47E, FXN, GM2A, GPR158, KAT2B, KRTCAP2, LTC4S, MDM4, MGST2, MLH1, MMP15, MMP16, MMP24,
MSH2, NANOS1, NANOS2, NANOS3, NCOR2, PARK7, PARP1, PLAUR, POLR2A, POR, PRKCD, PRKCE, RACK1, SFRP2, SIRT1, SLX4, SNCA, SUZ12, TIMELESS, WDR4

Genes annotated directly: enables, IBA (9):
AIMP1, WRNIP1, SSBP1, RAMAC, CASP3, UTP14A, UTP14C, F7FL02, ACBD6

Genes annotated directly: enables, IBA; IEA (4):
CLPS, CLPSL1, DNMT3L, MID1IP1

GO term: enzyme activator activity
A molecular function regulator that increases a catalytic activity.
Identifier: GO:0008047
Parent terms: is a enzyme regulator activity; is a molecular function activator activity
Child terms with annotated genes: GTPase activator activity (246); acetyltransferase activator activity (7); cyclase activator activity (11); superoxide-generating NADPH oxidase activator activity (8); peptidase activator activity (42); kinase activator activity (139); phosphatase activator activity (26); DNA polymerase processivity factor activity (2); tyrosine 3-monooxygenase activator activity (1); L-dopa decarboxylase activator activity (1); ornithine decarboxylase activator activity (2); phosphatidylcholine-sterol O-acyltransferase activator activity (5); lipase activator activity (20); ubiquitin-protein transferase activator activity (14); recombinase activator activity (2); DNA strand exchange activator activity (1); tRNA methyltransferase activator activity (1); guanyl nucleotide exchange factor activator activity (5); nuclease activator activity (1)
